# Pancreatic Intraductal Papillary Mucinous Neoplasm, Gastric-Type

Organism: Homo sapiens
Source: Enrichr library DisGeNET
Set type: genes associated with a disease
Resource: https://www.disgenet.org

Genes (11):
CDH1 ERLEC1 KRAS MLH1 MME MSI1 MUC1 MUC2 MUC5AC MUC5B MUC6
